GO term: membrane raft organization
Species: Drosophila melanogaster
Database: Gene Ontology annotations
Description: A process that is carried out at the cellular level which results in the assembly, arrangement of constituent parts, or disassembly of membrane rafts, small (10-200 nm), heterogeneous, highly dynamic, sterol- and sphingolipid-enriched membrane domains that compartmentalize cellular processes.
Identifier: GO:0031579
Synonyms: lipid raft organization; membrane raft organisation
Parent terms: is a membrane organization
Aspect: biological process
Evidence codes: IPI physical interaction

Genes annotated directly (1):
- scramb1 (scramblase 1): involved in, IPI with Flo2 PMID:38878170
